negative regulation of skeletal muscle cell differentiation
Mus musculus, Gene Ontology annotations

Any process that stops, prevents or reduces the frequency, rate or extent of skeletal muscle cell differentiation.

Identifier: GO:2001015
Parent terms: is a negative regulation of cell differentiation; is a regulation of skeletal muscle cell differentiation
Regulates: negatively regulates skeletal muscle cell differentiation
Child terms with annotated genes: negative regulation of satellite cell differentiation (4)
Aspect: biological process
Evidence codes: IDA direct assay; IEA electronic annotation; IMP mutant phenotype; ISO sequence orthology

Genes annotated directly (5):
- Capn3 (calpain 3): acts upstream of or within, IMP (occurs in myoblast) PMID:23300487
- Mir669a-2 (microRNA 669a-2): acts upstream of or within, IDA PMID:21708977
- Mir669a-3 (microRNA 669a-3): acts upstream of or within, IDA PMID:21708977
- Myocd (myocardin): involved in, IEA; ISO
- S100b (S100 protein, beta polypeptide, neural): involved in, ISO; IEA

Further genes annotated to more specific terms (4):
- Akirin1 (akirin 1)
- Ephb1 (Eph receptor B1)
- Mstn (myostatin)
- Six4 (sine oculis-related homeobox 4)
